Organism: Mus musculus
Source: miEAA, miRWalk GO mature

microRNAs (41):
mmu-miR-382-5p mmu-miR-136-5p mmu-mir-132 mmu-miR-195a-5p mmu-miR-190a-5p mmu-miR-133a-3p mmu-let-7b-5p mmu-miR-362-5p mmu-miR-541-5p mmu-miR-124-3p mmu-miR-301b-3p mmu-miR-758-3p mmu-miR-140-5p mmu-miR-19b-3p mmu-miR-149-5p mmu-miR-425-5p mmu-miR-17-5p mmu-miR-324-3p mmu-miR-212-3p mmu-miR-15a-5p mmu-miR-204-5p mmu-miR-7b-5p mmu-miR-328-3p mmu-miR-223-3p mmu-miR-26a-5p
mmu-miR-181a-5p mmu-miR-503-5p mmu-miR-122-5p mmu-miR-320-3p mmu-miR-375-3p mmu-miR-9-5p mmu-miR-29b-3p mmu-miR-340-5p mmu-miR-24-3p mmu-miR-298-5p mmu-miR-181b-5p mmu-miR-34b-5p mmu-miR-297a-5p mmu-miR-30e-5p mmu-miR-29c-3p mmu-miR-132-3p

microRNA set: GO0008233 peptidase activity
